# 22q11.2 deletion syndrome

Organism: Homo sapiens
Source: Enrichr library Rare Diseases AutoRIF ARCHS4 Predictions
Set type: genes associated with a disease
Resource: https://amp.pharm.mssm.edu/geneshot/

Genes (200):
ABL1, ACAP3, ACIN1, AGAP3, AKAP8L, AKT1, AKT1S1, ANAPC2, ANKRD52, AP3D1, ARFGAP1, ARHGEF11, ATAD3A, ATN1, ATP13A1, ATXN2L, ATXN7L3, BAG6, BTBD2, CABIN1, CAMTA2, CAPN15, CARM1, CCAR2, CDC42BPB,
CDK16, CENPB, CEP170B, CHERP, CIC, CIZ1, CLASRP, CLCN7, CLPTM1, CLUH, CMTR1, CNOT3, CPSF1, CSNK1G2, DCAF15, DHX38, DNM2, DOT1L, DUS1L, DVL1, DVL3, EEF2, EIF4G1, ERF, FAM168B,
FBRS, FBRSL1, FBXL19, GAK, GCN1, GIT1, GNB2, GNL1, GRAMD1A, GRINA, GSK3A, GTF3C1, HCFC1, HIRA, HNRNPL, HNRNPUL1, HTT, INF2, INPPL1, INTS1, IRF2BP1, KAT2A, KDM5C, KHSRP, KLC2,
KMT2B, LENG8, LONP1, LSS, LZTR1, MAN2C1, MAP3K10, MAPK8IP3, MAZ, MBD3, MCM3AP, MED15, MED25, MEGF8, MGRN1, MICAL3, MINK1, MLLT1, MLLT6, MOGS, MTA1, MTSS2, NCOR2, NDOR1, NELFB,
NEURL4, NOP9, NPLOC4, NUCB1, NUMA1, OGFR, PBX2, PCNX3, PCYT2, PHF19, PHRF1, PI4KA, PIEZO1, PIP5K1C, PKD1, PKD1P1, PLCG1, PLEKHM2, POLR2A, POLRMT, POM121, PPIL2, PPP1R12C, PPP5C, PPP6R1,
PPP6R2, PRPF19, PRPF8, PRR12, PRRC2A, PRRC2B, PSMD3, PTBP1, PTOV1, PTPA, PTPN23, RAB35, RAI1, RALGDS, RANGAP1, REPIN1, REXO1, RHOT2, RNF187, RNF40, RP11-958N24.1, RPTOR, RUSF1, SBF1, SCAF1,
SCRIB, SDF4, SEC16A, SENP3, SEPTIN9, SETD1A, SF1, SF3A2, SGSM2, SH3GLB2, SIN3B, SKI, SLC12A4, SLC4A2, SMG5, SMPD4, SNRNP70, SRCAP, SREBF2, SRRM2, STRN4, SUPT5H, SUPT6H, SYMPK, TAOK2,
TBC1D9B, TLE5, TMEM129, TMEM259, TMEM63B, TNPO2, TRIM28, TRRAP, U2AF2, UBR4, UPF1, USF2, USP19, VARS1, WDTC1, XAB2, ZC3H7B, ZDHHC8, ZMIZ2, ZNF316, ZNF598, ZNF768, ZNF777, ZNF865, ZSWIM8
